Phenotype: abnormal spatial reference memory
Species: Mus musculus
Database: Mouse Genome Informatics, Mammalian Phenotype annotations of single-gene genotypes
Description: anomaly in the ability to recall spatial location information from previous encounters or training sessions in order to navigate or perform other behavior using such location cues
Identifier: MP:0008414
Synonyms: abnormal SRM
Parent terms: is a abnormal learning/memory/conditioning
Child terms with annotated genes: abnormal short-term spatial reference memory (7); abnormal long-term spatial reference memory (40); abnormal spatial memory extinction (1)

Genes whose perturbation gives this phenotype (62):
- Adap1 (ArfGAP with dual PH domains 1): Adap1<tm1.1Ryya>/Adap1<tm1.1Ryya> PMID:33139322
- Akt3 (Akt serine/threonine kinase 3): Akt3<tm1Mbb>/Akt3<tm1Mbb> PMID:28467426
- Apmap (adipocyte plasma membrane associated protein): Apmap<tm1a(KOMP)Wtsi>/Apmap<tm1a(KOMP)Wtsi> PMID:30704515
- Apod (apolipoprotein D): Apod<tm1Dsan>/Apod<tm1Dsan> PMID:18419796
- Apoe (apolipoprotein E): Apoe<tm3(APOE*4)Mae>/Apoe<tm3(APOE*4)Mae> PMID:15794991
- App (amyloid beta precursor protein): App<tm1Cwe>/App<tm1Cwe> PMID:8001115
- Arc (activity regulated cytoskeletal-associated protein): Arc<em1Pfw>/Arc<em1Pfw> PMID:31151856
- Arsk (arylsulfatase K): Arsk<tm1b(KOMP)Wtsi>/Arsk<tm1b(KOMP)Wtsi> PMID:32856704
- Atp9a (ATPase, class II, type 9A): Atp9a<em1Bcgen>/Atp9a<em1Bcgen> PMID:36604604
- Bace1 (beta-site APP cleaving enzyme 1): Bace1<tm1Pcw>/Bace1<tm1Pcw> PMID:16354928
- Cadps2 (Ca2+-dependent activator protein for secretion 2): Cadps2<tm1Tfr>/Cadps2<tm1Tfr> PMID:17380209
- Carf (calcium response factor): Carf<tm1.1Aew>/Carf<tm1.1Aew> PMID:20519520
- Clstn2 (calsyntenin 2): Clstn2<tm1Amcr>/Clstn2<tm1Amcr> PMID:26171716
- Coq8a (coenzyme Q8A): Coq8a<tm1.1Ics>/Coq8a<tm1.1Ics> PMID:27499294
- Cpeb3 (cytoplasmic polyadenylation element binding protein 3): Cpeb3<tm1.2Yshu>/Cpeb3<tm1.2Yshu> PMID:24155305
- Cplx2 (complexin 2): Cplx2<tm1Bros>/Cplx2<tm1Bros> PMID:20412316
- Ctnnb1 (catenin beta 1): Ctnnb1<Bfc>/Ctnnb1<+> PMID:24614104
- Cttnbp2 (cortactin binding protein 2): Cttnbp2<em1Yph>/Cttnbp2<em1Yph> PMID:32492416
- Dnmt1 (DNA methyltransferase 1): Dnmt1<em2Jiemw>/Dnmt1<+> PMID:34516921
- Ecrg4 (ECRG4 augurin precursor): Ecrg4<tm1.1Toko>/Ecrg4<tm1.1Toko> PMID:30745428
- Eif2ak4 (eukaryotic translation initiation factor 2 alpha kinase 4): Eif2ak4<tm1.2Dron>/Eif2ak4<tm1.2Dron> PMID:16121183
- Fgf13 (fibroblast growth factor 13): Fgf13<em1Xuzh>/Y PMID:34184986
- Frmd5 (FERM domain containing 5): Frmd5<em#Yuw>/Frmd5<em#Yuw> PMID:38228891
- Gabra1 (gamma-aminobutyric acid type A receptor subunit alpha 1): Gabra1<tm1.1Uru>/Gabra1<tm1.1Uru> PMID:10548105
- Gabrg2 (gamma-aminobutyric acid type A receptor, subunit gamma 2): Gabrg2<tm1.1Stmo>/Gabrg2<+> PMID:19903874
- Gatad2b (GATA zinc finger domain containing 2B): Gatad2b<tm1a(EUCOMM)Hmgu>/Gatad2b<+> PMID:38238293
- Gria4 (glutamate receptor, ionotropic, AMPA4 (alpha 4)): Gria4<tm1Yfkk>/Gria4<tm1Yfkk> PMID:20662939
- Gripap1 (GRIP1 associated protein 1): Gripap1<tm1Rlh>/Gripap1<tm1Rlh> PMID:28285821
- Gsk3b (glycogen synthase kinase 3 beta): Gsk3b<tm1.1Atak>/Gsk3b<+> PMID:18958152
- Hdac6 (histone deacetylase 6): Hdac6<tm1Anfi>/Hdac6<tm1Anfi> PMID:23184605
- Hfe (homeostatic iron regulator): Hfe<tm2Sly>/Hfe<tm2Sly> PMID:24439478
- Hnrnph2 (heterogeneous nuclear ribonucleoprotein H2): Hnrnph2<em2Jpat>/Y PMID:37463454
- Hprt1 (hypoxanthine phosphoribosyltransferase 1): Hprt1<tm5(Camk2a-BACE1)Geno>/Y PMID:25100603; Hprt1<tm5(Camk2a-BACE1)Geno>/Hprt1<tm5(Camk2a-BACE1)Geno> PMID:25100603
- Kcnh3 (potassium voltage-gated channel, subfamily H (eag-related), member 3): Kcnh3<tm1Akmi>/Kcnh3<tm1Akmi> PMID:19923296; Kcnh3<tm1Akmi>/Kcnh3<+> PMID:19923296
- Kcnj11 (potassium inwardly rectifying channel, subfamily J, member 11): Kcnj11<tm1Sse>/Kcnj11<tm1Sse> PMID:16530794
- Ksr1 (kinase suppressor of ras 1): Ksr1<tm1Shaw>/Ksr1<tm1Shaw> PMID:16731514
- Lepr (leptin receptor): Lepr<db>/Lepr<db> PMID:12150780
- Lrp8 (low density lipoprotein receptor-related protein 8, apolipoprotein e receptor): Lrp8<tm4Her>/Lrp8<tm4Her> PMID:16481437
- Mbnl2 (muscleblind like splicing factor 2): Mbnl2<tm1.1Sws>/Mbnl2<tm1.1Sws> PMID:22884328
- Mterf2 (mitochondrial transcription termination factor 2): Mterf2<Gt(OST453159)Lex>/Mterf2<Gt(OST453159)Lex> PMID:19490905
- Nexmif (neurite extension and migration factor): Nexmif<tm1(KOMP)Wtsi>/Y PMID:31704787
- Nlgn1 (neuroligin 1): Nlgn1<em1Taku>/Nlgn1<+> PMID:28841651; Nlgn1<em1Taku>/Nlgn1<em1Taku> PMID:28841651
- Otc (ornithine transcarbamylase): Otc<spf-ash>/Y PMID:16497529
- Pdxp (pyridoxal (pyridoxine, vitamin B6) phosphatase): Pdxp<tm1.2Ango>/Pdxp<tm1.2Ango> PMID:30327125
- Phf8 (PHD finger protein 8): Phf8<tm1.1Cdcn>/Y PMID:29317619
- Prickle1 (prickle planar cell polarity protein 1): Prickle1<em1Yzou>/Prickle1<+> PMID:34597683
- Shank1 (SH3 and multiple ankyrin repeat domains 1): Shank1<tm1Shng>/Shank1<tm1Shng> PMID:18272690
- Shank3 (SH3 and multiple ankyrin repeat domains 3): Shank3<tm1.1Pfw>/Shank3<tm1.1Pfw> PMID:24259569; Shank3<tm2Cmpl>/Shank3<tm2Cmpl> PMID:27492494
- Slc6a8 (solute carrier family 6 (neurotransmitter transporter, creatine), member 8): Slc6a8<tm1.2Lbar>/Y PMID:25485098; Slc6a8<tm1.2Lbar>/Y PMID:27466184
- Slc9a5 (solute carrier family 9 (sodium/hydrogen exchanger), member 5): Slc9a5<tm1Smoc>/Slc9a5<tm1Smoc> PMID:28981195
- Slc9a6 (solute carrier family 9 (sodium/hydrogen exchanger), member 6): Slc9a6<tm1Dgen>/Y PMID:26515654; Slc9a6<tm1Dgen>/Slc9a6<+> PMID:26515654
- Sp4 (trans-acting transcription factor 4): Sp4<tm3(Sp4)Krc>/Sp4<tm3(Sp4)Krc> PMID:20634195
- Src (src proto-oncogene, non-receptor tyrosine kinase): Src<inl>/Src<inl> PMID:26464974
- Srr (serine racemase): Srr<rgsc1872>/Srr<rgsc1872> PMID:19483194
- Supt16 (SPT16, facilitates chromatin remodeling subunit): Supt16<em1Hguo>/Supt16<+> PMID:36226587
- Tafa2 (TAFA chemokine like family member 2): Tafa2<tm1Zgwg>/Tafa2<tm1Zgwg> PMID:30137205
- Trim67 (tripartite motif-containing 67): Trim67<tm1.2Slgu>/Trim67<tm1.2Slgu> PMID:29911180
- Trmt10a (tRNA methyltransferase 10A): Trmt10a<em1Tomik>/Trmt10a<em1Tomik> PMID:38950903
- Uhrf2 (ubiquitin-like, containing PHD and RING finger domains 2): Uhrf2<em1Yoz>/Uhrf2<em1Yoz> PMID:28115522
- Xpo4 (exportin 4): Xpo4<em1Gshan>/Xpo4<+> PMID:36182935
- Ythdf1 (YTH N6-methyladenosine RNA binding protein 1): Ythdf1<em1Chhe>/Ythdf1<em1Chhe> PMID:30401835
- Zfp804a (zinc finger protein 804A): Zfp804a<em1Yqd>/Zfp804a<em1Yqd> PMID:33303946

Further genes annotated to more specific terms (44):
- Brinp1 (bone morphogenic protein/retinoic acid inducible neural specific 1)
- Idua (iduronidase, alpha-L)
- Mtnr1b (melatonin receptor 1B)
- Nfix (nuclear factor I/X)
- Reln (reelin)
- Tafa5 (TAFA chemokine like family member 5)
- Ccl3 (C-C motif chemokine ligand 3)
- Slc6a7 (solute carrier family 6 (neurotransmitter transporter, L-proline), member 7)
- Discn (DNA damage-induced stem cell specific noncoding RNA)
- Begain (brain-enriched guanylate kinase-associated)
- Grn (granulin)
- Gnb1 (guanine nucleotide binding protein (G protein), beta 1)
- Ccr5 (C-C motif chemokine receptor 5)
- Vrk3 (vaccinia related kinase 3)
- Tcf4 (transcription factor 4)
- Caskin1 (CASK interacting protein 1)
- Pak3 (p21 (RAC1) activated kinase 3)
- Kptn (kaptin)
- Ldlr (low density lipoprotein receptor)
- Arid1b (AT-rich interaction domain 1B)
- Lrrc7 (leucine rich repeat containing 7)
- Dyrk1a (dual-specificity tyrosine phosphorylation regulated kinase 1a)
- Cacna1b (calcium channel, voltage-dependent, N type, alpha 1B subunit)
- Crbn (cereblon)
- Tnf (tumor necrosis factor)
- Scn1a (sodium channel, voltage-gated, type I, alpha)
- Avpr1a (arginine vasopressin receptor 1A)
- Rasgrf1 (RAS protein-specific guanine nucleotide-releasing factor 1)
- Cyp19a1 (cytochrome P450, family 19, subfamily a, polypeptide 1)
- Tmem35a (transmembrane protein 35A)
- Adcy3 (adenylate cyclase 3)
- Asic1 (acid-sensing ion channel 1)
- Jade2 (jade family PHD finger 2)
- Ntan1 (N-terminal Asn amidase)
- Dgkb (diacylglycerol kinase, beta)
- Pdzd8 (PDZ domain containing 8)
- Sipa1l2 (signal-induced proliferation-associated 1 like 2)
- Gria1 (glutamate receptor, ionotropic, AMPA1 (alpha 1))
- Tlr3 (toll-like receptor 3)
- Camk2a (calcium/calmodulin-dependent protein kinase II alpha)
- Dcaf11 (DDB1 and CUL4 associated factor 11)
- Ddhd2 (DDHD domain containing 2)
- Homer1 (homer scaffolding protein 1)
- Gabbr2 (gamma-aminobutyric acid type B receptor subunit 2)
